# ZNF138 (zinc finger protein 138)

Organism: Homo sapiens
Source: GTRD 20.06
Method: at least one ChIP-seq meta-cluster of the factor in the promoter, -1000 to +100 bp from the transcription start site

Bound genes (6):
- CWC25 (CWC25 spliceosome associated protein)
- ENSG00000254929
- NOL6 (nucleolar protein 6)
- OR1X5P (olfactory receptor family 1 subfamily X member 5 pseudogene)
- RRN3P1 (RRN3 pseudogene 1)
- TTC1 (tetratricopeptide repeat domain 1)
